Organism: Homo sapiens
Source: Enrichr library Rare Diseases AutoRIF ARCHS4 Predictions
Set type: genes associated with a disease
Resource: https://amp.pharm.mssm.edu/geneshot/

Genes (200):
A1CF AADAC ABCB11 ABCG8 ACOT12 ACOX1 ACSM2A ACSM2B ACSM5 ADH1A ADH1C ADH4 ADH6 AFM AGXT AGXT2 AKR1C3 AKR1C4 AKR7A3 ALB AMDHD1 AMY2A AMY2B ANG ANGPTL3
ANXA4 AOX1 APCS APOA5 APOC3 APOF AQP12B ARG1 BAAT BHMT BHMT2 BNIP5 C1S C3P1 C4BPA C6 C8A C8B C9 CDC50B CEL CELA2A CELA2B CELA3A CELA3B
CFB CFHR2 CFHR3 CFHR4 CFHR5 CFTR CLDN10 CLDN2 CLPS CPA1 CPA2 CPB1 CPB2 CTRB1 CTRB2 CTRC CTRL CUZD1 CYB5A CYP2A6 CYP2C18 CYP2C8 CYP2C9 CYP2D6 CYP2E1
CYP3A5 CYP4A11 CYP4A22 CYP4F2 CYP8B1 DEFB1 DMGDH DPYS DUOX2 DUOXA2 EHHADH EPB41L4B ERP27 F11 F13B F9 FAM3B FGA FGB FGL1 FMO3 GATM GC GJB1 GLYAT
GLYATL1 GNMT GP2 GPX2 GSTA1 GYS2 HAO1 HAO2 HGD HNF4A HPN HPR HPX HRG HSD17B6 IL22RA1 ITIH1 ITIH4 KLK1 KNG1 LPA MAT1A MBL2 MTARC2 MTND4P20
MYO5B NAT2 NR1H4 NR1I2 NR5A2 OLFM4 ORM1 ORM2 PAH PBLD PCK1 PDIA2 PLA2G1B PLG PLGLB2 PNLIP PNLIPRP1 PNLIPRP2 PON1 PON3 PRSS1 PRSS2 PRSS3 PRSS3P2 RBP4
RBP5 RBPJL REG1A REG1B REG1CP REG3A REG3G RGN RNF128 RP11-331F4.4 RP11-407N17.3 RP4-608O15.3 RP5-966M1.6 SAA4 SCTR SEC16B SERPINA1 SERPINA10 SERPINA3 SERPINA4 SERPINC1 SERPING1 SERPINI2 SLC10A1 SLC17A4
SLC22A1 SLC22A7 SLC25A47 SLC28A1 SLC2A2 SLC39A14 SLC4A4 SLCO1B1 SPINK1 SYCN TAT TCN1 TDO2 TMEM176A TMPRSS6 UGT1A4 UGT1A9 UGT2A3 UGT2B15 UGT2B4 UGT2B7 UNC5CL UROC1 VNN1 VTN

Gene list: Johanson Blizzard syndrome
